# Interferon alpha/beta signaling

Organism: Homo sapiens
Source: Harmonizome dataset Reactome Pathways 2014
Set type: pathway

Genes (67):
PTPN11, IFITM1, ISG15, OAS2, PTPN6, IFNA8, IFNA2, IRF6, SOCS3, IFNA4, IFNA1, GBP2, HLA-C, PSMB8, USP18, IFNB1, IRF5, IFNA16, IFNA17, IFNAR2, IFIT1, MX2, IFI6, RSAD2, IP6K2,
HLA-B, OASL, IRF7, XAF1, RNASEL, IRF2, IFITM2, HLA-E, IFI35, OAS3, HLA-G, IFNA14, MX1, IFI27, IFNA5, HLA-A, PTPN1, IRF3, STAT2, STAT1, SOCS1, IFNA21, IFNAR1, IFNA10, ISG20,
EGR1, IFITM3, HLA-F, IRF4, BST2, IRF1, IRF9, IFNA6, SAMHD1, IFIT3, IFIT2, IFNA7, JAK1, IRF8, TYK2, OAS1, ADAR

Link: http://www.reactome.org/PathwayBrowser/#/R-HSA-909733
